CMK115
Homo sapiens, Harmonizome dataset DepMap CRISPR Gene Dependency

cell line derived from haematopoietic_and_lymphoid_tissue (Cancer Cell Line Encyclopedia)

Link: https://depmap.org/portal/cell_line/ACH-001036
Set type: cell line
Association: gene-cell line associations by sensitivity of cell line to gene knockdown
Measurement: relative cell proliferation

Genes (1207):
NRIP1, GRXCR1, IL2RG, ARHGAP18, APBB1IP, MCUR1, COL23A1, RANGRF, NUTM2G, CSF2RB, GFI1B, TRIM38, SAMSN1, HADHB, DHDH, COX7A2L, KRABD2, NDUFV3, KBTBD11, ZBTB16, SFRP5, CD93, ECE1, SLC67A2, CHST7,
JAK3, KLHL33, NFE2, RUBCN, MBLAC2, CNOT12, ANKS1B, GSE1, CELF6, ATP6V1C2, SLC19A1, TRIM41, WAS, H2AZ2, STING1, HOXB4, OR6F1, ITGB1BP2, CORO1B, SCAI, NOS2, ACKR1, SCNN1A, SCN3B, SLC52A3,
MRS2, HSD17B3, STXBP5, TP53AIP1, NAT16, SYNPO2, NRP2, ETV6, MYL3, TBC1D9B, LRRC14B, EHD2, FHIP2B, RHBDD2, RNASE9, DEPDC5, MYH7, RCOR3, NAB2, AAMDC, PKP2, CBR3, SLC38A5, KCTD12, ZDHHC14,
PRRT2, HEPACAM, RAG1, COL6A1, TAF15, MOS, DOCK8, TPPP2, PRR15, SIGLEC10, PRICKLE1, C4BPB, ME2, SNAP91, KIAA1614, BICRAL, UBR3, CCBE1, LRP2, HPX, GATA1, FGF5, C1RL, EPB42, CYBRD1,
TUBB1, DMD, CD163L1, MANBA, TRIM13, NLGN1, CLEC1A, SYN1, SIGLEC8, COX6B2, PACSIN3, DAPK3, EFEMP2, ZFPM1, TSPAN3, NUDT11, TRAK2, OPN4, SPI1, ZNF281, FOXJ2, BTG2, ATN1, CIB1, TNNI2,
KLHL35, CIMAP2, DDAH2, PLD5, DCANP1, DNMBP, ZP4, ROPN1L, GPR83, ZNF460, IFT70B, LYVE1, TPM1, TMEM106B, ABCC8, C19orf81, LRP6, RAC2, NECAB3, FAM184A, CCDC68, SP9, DLK2, GSTCD, SPACA4,
GTF2A1L, TSPYL2, PTPRU, NRG2, NME8, GRM3, TLE3, GLUD1, TAOK2, TTC36, RPL3L, SLC27A4, SLC27A5, MLLT6, TMEM213, RNF169, PI4K2A, PRSS35, ITGB3, HTRA3, APCS, PTGES2, LTN1, LMO2, PLCH1,
GFY, LEPR, GALNT6, OR14A16, MEF2C, GMEB1, TAMALIN, MAST4, EDAR, C2CD4C, FAM76A, SCAF8, TESK1, NPAS1, FERMT3, PRR5L, LENG9, CPNE9, CCNY, AGPAT4, SARDH, RUNX1, SPATA21, FYRD1, FOXN4,
ATP6V0A4, POM121L12, CLPP, GASK1B, FST, TSPAN1, EEIG2, SCNN1D, TRIM16, BMP2K, SBF2, TNS1, IER5, JPT2, RAB3B, BIRC7, MYCL, CYP11A1, DCXR, CD27, LTBR, LCMT2, GPRASP1, YAF2, PTGS2,
TRIM14, ZNF229, SLIT1, CFAP58, LAG3, GSC2, LCA5L, SLC2A3, IGSF8, NCMAP, NRARP, NDRG2, MACIR, CPLANE1, HPCA, EMC9, RNF10, CDS1, USP14, TNNI3, KCNJ3, VCF1, CAMP, NCS1, R3HDM2,
KIRREL3, H1-10, VAPA, TJP3, C9orf43, PXMP4, ARIH2, EMX1, OR5H14, SEMA4G, PDIA4, PCDHGA10, ZNF692, LZTS3, GDF11, CCDC30, CD163, GPRC5D, TP53BP1, GLRX2, AGPAT5, SYNPO2L, OR10V1, CDK13, USP30,
MEAK7, STRN, TNN, PXDC1, ANXA5, C3AR1, CYP4A11, OAZ1, CAPN3, BAD, SPINK7, STAG3, FMNL1, TMBIM4, AQP11, SIGLEC12, SPACA1, PCDH18, ATP2A1, NR0B2, H4C13, ARSA, SHROOM3, MYH11, DENND5A,
KRTAP6-1, NPBWR1, ATG4B, IDH2, ISOC2, FA2H, ZNF705G, STK17A, ISG20, HES3, IGFBP4, CPT1C, SLC18A2, CLRN2, SNAI3, PRKCQ, GSTM4, TBC1D13, POU2F3, ASXL3, LRCH4, TRIM56, LRRC72, HOXA11, H1-4,
OR4K13, GATA2, SLC45A4, IFT70A, TMEM130, SH2D3C, FOXRED2, MAGIX, DYNLT1, PDXK, UHMK1, BOLL, MEGF9, VAT1, N4BP2L1, DDX43, ZBTB3, PLXDC2, NAIF1, KCND1, UGGT1, EGR4, ETFA, C3orf62, HPS3,
APOC3, JAK1, PPM1J, UBE2A, SERPINB13, PNPLA3, TMED4, CLUH, ZNF211, ZAR1, JPT1, ABCB11, PGBDF, CCDC190, CDH15, MAP7D1, NEDD4L, CHRAC1, ATP5IF1, TPP1, SERPINI1, IL17C, ENPP6, PYCARD, ITGA6,
FBXW8, H2BC14, SCUBE3, CES3, PLP2, ANXA6, OTOP2, RHCE, DDX17, ADCY9, FZD1, CYP20A1, SCTR, LRP12, TIMM10B, BLZF1, SELENOH, TRAK1, L1CAM, CDKN2AIP, STH, SPAG8, NDEL1, PCDH19, NOL4L,
CLTB, OR8D1, PRMT2IP, CD3E, RASGRF1, ADAMTS1, DALRD3, WDR38, USP2, PRDX6, SLC9A4, CRYBB1, MCM8, HSPA6, FKBP7, ENKD1, ZNF552, TMEM141, MTHFR, KASH5, ZAR1L, C6orf15, MORN4, SIGLEC15, CKM,
ACOX2, BFAR, PTCH1, TTBK1, KLC4, SERINC4, RAET1E, LTF, TMEM108, CHRNG, SHISAL2B, CLEC2L, DUSP10, ZFP91, SLC52A1, TMEM181, MADCAM1, CELF2, ZNF304, GDNF, SH2D1B, SIGLEC9, METTL13, CNTLN, FGF2,
CCIN, OR2W3, LGALSL, FAM76B, ANKRD33B, CAPG, TRAPPC10, NMRAL1, RAP2A, DDR2, PMP22, DOK6, STMN3, PTPRF, C9orf85, KLRC4, OR6C3, TRPV2, SYTL1, NKG7, ZDHHC2, TTC9, MTFR1L, RAB4A, KSR1,
TMEM245, EPS8L1, SACK1C, SLC22A23, PRMT8, TMEM70, IWS1, TYW2, NT5C, ZDHHC18, MX2, NKX2-3, RGN, P2RY6, XTBD1, GSTP1, ARL13B, OXNAD1, PPP1R14C, NPRL2, UCP2, FZD9, DAP, KCNH6, PGBD2,
SYT1, TEP1, PACS1, GLS, LYL1, UNC5CL, NRP1, SGCZ, TIGAR, NECTIN1, ESPNL, KLK7, TOR1AIP2, CA1, B3GNT2, ABCD4, ZNF768, MCCC2, CAAP1, FAM193A, GRAMD1A, OTUD3, IFIT3, CCL14, ADGRE2,
ITM2C, SZT2, TMEM89, CEBPE, RALY, SPOCD1, LDB3, CTSH, LOXL2, OR2Z1, CRTAC1, DCDC2B, LRRC57, GLTP, SNTB2, REEP1, CRH, MID2, ARHGEF26, SFRP2, RBM34, IPMK, CDK5R1, MESP1, CDK2AP2,
ARF3, ATF1, CCDC120, TMEM52B, HES1, RHO, PEX19, ZCWPW1, MREG, BSN, ZSCAN18, ZNF416, AOC2, PURA, BLOC1S2, MYT1, PAGR1, CA7, MLEC, C22orf39, ZNF543, CFAP91, PCSK9, WDR6, KCNJ1,
CRYGC, OXGR1, PEX2, TOP6BL, ANKRD22, PRTFDC1, NAGK, SPEF1, PROCA1, FLVCR1, SDC2, ZBTB45, FKBP4, C2orf68, HNRNPR, MMP19, NWD1, APOBEC1, HNRNPA0, DIO1, HERC6, ELMOD3, FHOD1, SLC19A2, ATP1A3,
C2orf42, PBX2, DNAJB1, DSCAML1, PCDHA4, CACUL1, TSPAN5, IGF2BP1, RSPO4, SLC46A3, NGLY1, RIT1, MSN, SLC39A5, SRSF4, PNKD, PAPOLG, ENPP1, GSTA3, NDUFAF6, HOXB5, APRT, ADAMTS10, FARP2, RNF212B,
SIMC1, MYB, OR52B2, SOS1, SMAD6, SYN3, ZIM3, PRKAR2B, WDR44, CITED1, RBM46, PAQR3, CMBL, DDI2, PTP4A2, CD40LG, HABP4, IL11, ICMT, GPR32, ZDHHC11, PUS10, CCM2L, TBC1D31, NAALAD2,
STAT2, IGHMBP2, ALKBH7, MYLK3, HOMEZ, DNAH9, TKFC, CCDC88B, MKS1, DGCR6L, POU6F1, ISLR, MACO1, VCAN, WDR54, HIP1, USP47, METTL25B, PLXNA1, RHOF, NME3, NAP1L5, NPR2, SLC75A1, H1-5,
RNF34, GRAMD2A, HHEX, SUSD5, ACTL7B, PCDH9, MYL4, DUSP21, PCSK1N, PYCR1, LCN15, SLCO6A1, MPP4, TMEM43, ZNF628, MYG1, ATP6V1B1, SMCO1, NCDN, HEY1, FGF10, TGM6, HID1, MFAP5, NLRP4,
DACH1, CHRDL2, PTCH2, MRI1, PPL, SEPTIN6, SCARB1, CNTRL, ZNF132, RRAD, F2, DKK1, LIMK1, TMEM129, USP43, DCAKD, RNF207, HIPK3, REXO2, TMEM82, PTPN3, CALCOCO1, CPNE5, C1orf74, SHOX2,
VCPKMT, DEPTOR, P3H4, ZNF592, PSMB11, TMEM97, VASP, FOXO3, DNPH1, GPR142, NLRP8, SV2C, FAM107A, SETD9, APP, TFE3, DDB2, KAZALD1, ZDHHC20, RAVER2, LRRCC1, PEBP4, ABHD15, PRICKLE3, APAF1,
SNX22, RXFP2, S100P, SNCG, CPLANE2, AXDND1, CABLES2, STRN4, PADI1, VRTN, NTN1, SIGLEC11, CAMK2G, CREBBP, LAMA1, GNG10, MACROH2A1, PPDPFL, DCAF8L2, BTD, CPA5, HECTD2, KANK2, RNF181, PIWIL3,
EPC2, CPNE2, AP5B1, C19orf38, INPPL1, LAMB1, COPS9, KRCC1, LRRC55, SLC37A1, GRID2, UFSP1, RTL3, SENP8, LSM14B, HNRNPAB, CASTOR1, RCOR1, KIF3C, ZBTB47, ARRDC1, STAT5B, METTL23, ENDOD1, CCDC9B,
WNT3A, NUDT7, TMEM217, ZNF524, PHYKPL, VEGFA, DNAJC10, CD68, ZFP36L2, BTBD2, DPCD, KDM4B, LAMC1, ACY1, PNP, AGXT, CNTN2, TBC1D12, FUCA1, AP1G1, ZFPL1, MIIP, SLC5A1, PEX6, BICDL1,
GABRA3, SAP30, P2RY4, CLEC6A, NAT8, CBFB, TMEM186, CRYGB, LAMP2, INO80D, ZC3HAV1, GLDC, COA1, CCDC71, ZEB2, CPAMD8, PEX16, ITGA4, KRT35, CIBAR2, CDK5, SLC30A9, H3C3, SGCA, CRABP1,
PPM1H, LURAP1L, RHOD, SLC43A2, KLLN, ZNF324B, TMEM80, PARP4, LRP5, TMEM163, MARCHF4, SLC25A48, HHIP, HOXD3, GOPC, CYP27B1, CENPB, PHF13, ARC, MAP2K2, C11orf58, MEMO1, CDC42EP5, ASPRV1, TMEM26,
MAN1C1, P2RY13, ABHD11, TCP10L, IZUMO3, TTC39C, ZP3, NEURL1, CXXC5, CLSTN3, FLI1, UST, GPATCH8, MYCN, HSF5, MEFV, LDB1, BOK, WDTC1, CEP128, SMIM7, CSMD2, APEX1, ZIC2, TMEM86B,
LGI3, GK5, WNT10A, PLSCR1, DAZAP1, SLC12A9, C22orf23, TRIM28, DCAF6, ANKHD1, NOA1, ATP1B3, KIFBP, DRC10, DTD1, SUPT7L, SEZ6, HSPG2, DNALI1, NPVF, ENPP7, IL18RAP, ISM2, CAND2, PCGF6,
IRX6, RAB27B, NMS, DYNAP, SNED1, ZIC4, CBX6, MEOX1, ZNF551, DIP2B, MICB, ISOC1, CYBB, KLK2, GOLGA6B, PURB, TSHR, DNAJB12, PHF20L1, PPP1R3F, ATRN, IL1RAPL1, HKDC1, SMIM12, CNBP,
WWOX, DLGAP3, CEP170B, NUDT2, SFR1, ACACB, CCND3, HCAR1, SLC30A5, CD99L2, KRTAP13-2, COL4A1, CXXC4, RABEP2, CHKA, MIPOL1, TRIM32, SHTN1, CFAP126, S100Z, MRFAP1L1, AKAP12, CMIP, MYO1G, GAL3ST4,
AMOTL1, H3C1, HERPUD1, TSC2, CDKN1A, CREBZF, SERF2, ZNF496, PNPO, MYOD1, DHH, LAIR1, OR2T2, ARG2, SH3BP5L, KCNT1, GDA, TNR, METTL5, GPANK1, ZNF200, PAIP2B, FIGLA, ANO1, CENPV,
GBA2, MMP15, XAF1, THTPA, SECISBP2L, SIGLEC7, TP53I13, HS3ST1, PDGFRB, CHRNA1, IDH1, MTO1, PIGS, ARAF, EDRF1, SAMHD1, FBXW5, KCNMB2, KCNK16, QSOX2, ABCB1, A3GALT2, SULT1E1, NTF3, EPHA1,
TMEM169, LUZP1, ANKRD24, ASPNAT, NEK4, GRIN2A, SKIC3, PTPRZ1, SSNA1, FRYL, SELP, ANG, KIT, SYT3, FBXO48, CPEB2, RAB29, CCL26, PCBP4, NT5E, EIF4ENIF1, TREX2, MMEL1, PRMT2, RNF11,
HELQ, PDS5A, RTN4RL2, MGAT4B, CCDC121, RASGRF2, C4orf36, TBC1D14, FLACC1, CERS4, FAM20C, FAM149B1, ANP32E, VKORC1L1, CPNE6, RBM15, MYH2, FBLIM1, TMPRSS11A, RGS18, TADA2B, OR2G3, GOLGA4, HMGXB3, PEX12,
SLC25A20, PLEKHG4B, VXN, OR7D2, TNFSF13B, ZNF219, MAPRE1, NR4A3, ZFAND4, GSTK1, KRT78, SH3GLB2, ESAM, NMNAT1, TWF1, LYRM1, ART1, GALE, SAV1, PIANP, MAGEA11, SNX30, ZNF445, FDX1, KLHL42,
CCDC167, ACY3, PID1, MTSS1, C6orf141, GRIA1, PLAGL1, NUFIP2, PADI2, SLC22A1, SP100, MIPEP, MXRA7, EAF2, CNOT2, SIN3B, EEF1E1, HEATR6, CFB, USP26, TTLL11, PIP4P1, PPT1, FNIP2, ZNF763,
MBD6, SAYSD1, NOTO, PDE7A, SLC25A19, BRCA2, FAM219B, RAB25, SLF2, OR52N5, NTPCR, FBXO31, ZNF214, GGT7, RETREG3, DCAF12L2, STAG2, C16orf86, SLC9A7, HOXC5, CPE, SLC13A5, IGFBP2, SLC14A2, PTGER4,
ZNF25, CFAP418, OR13H1, CLDN7, EDEM1, SULT1B1, LARGE2, PDGFC, GATAD1, ADAM8, SDR39U1, SIGLEC5, WNT7A, CNTNAP1, GABRP, H2AC7, KAT2B, C11orf16, ABHD14A, ASGR2, HOXA1, ALDOC, SLC26A5, CDH23, APOA1,
UCP1, POFUT1, TMEM86A, KLK4, VAMP7, GATD3, PABPC4, TLR1, PLEKHH3, RAB8A, TACR1, CPT1B, AKAP11, OR51B4, SPATS1, PLPPR1, BEST2, RNF141, PRUNE2, RUNDC1, HDAC5, POLD4, PHACTR2, GCC2, C17orf58,
RSRC1, SKAP1, CARM1, RASSF2, POGLUT1, MSRB2, PCOLCE
